Organism: Homo sapiens
Source: miEAA, miRWalk GO mature

microRNAs (153):
hsa-let-7a-5p, hsa-let-7b, hsa-let-7b-5p, hsa-let-7c-5p, hsa-let-7e-5p, hsa-let-7g-5p, hsa-miR-1-3p, hsa-miR-100-5p, hsa-miR-101-3p, hsa-miR-103a-3p, hsa-miR-106b-5p, hsa-miR-107, hsa-miR-10a-5p, hsa-miR-10b-5p, hsa-miR-1180-3p, hsa-miR-122-5p, hsa-miR-1226-3p, hsa-miR-1229-3p, hsa-miR-1236-3p, hsa-miR-124-3p, hsa-miR-125a-5p, hsa-miR-125b-5p, hsa-miR-128-3p, hsa-miR-1287-5p, hsa-miR-1296-5p,
hsa-miR-1301-3p, hsa-miR-1303, hsa-miR-130b-3p, hsa-miR-130b-5p, hsa-miR-132-3p, hsa-miR-136-5p, hsa-miR-142-3p, hsa-miR-143-3p, hsa-miR-146a-5p, hsa-miR-146b-5p, hsa-miR-148a-3p, hsa-miR-148b-3p, hsa-miR-148b-5p, hsa-miR-149-5p, hsa-miR-151a-3p, hsa-miR-153-3p, hsa-miR-155-5p, hsa-miR-15a-5p, hsa-miR-15b-5p, hsa-miR-16-5p, hsa-miR-17-5p, hsa-miR-181a-5p, hsa-miR-181b-5p, hsa-miR-181c-5p, hsa-miR-181d-5p,
hsa-miR-182-5p, hsa-miR-183-5p, hsa-miR-185-3p, hsa-miR-185-5p, hsa-miR-186-5p, hsa-miR-188-5p, hsa-miR-18a-3p, hsa-miR-18a-5p, hsa-miR-191-5p, hsa-miR-192-5p, hsa-miR-193b-3p, hsa-miR-195-5p, hsa-miR-196a-5p, hsa-miR-196b-5p, hsa-miR-19a-3p, hsa-miR-19b-3p, hsa-miR-200a-3p, hsa-miR-200b-3p, hsa-miR-200c-3p, hsa-miR-204-5p, hsa-miR-20a-5p, hsa-miR-21-5p, hsa-miR-214-3p, hsa-miR-215-5p, hsa-miR-219a-5p,
hsa-miR-221-3p, hsa-miR-222-3p, hsa-miR-23a-3p, hsa-miR-23b-3p, hsa-miR-24-2-5p, hsa-miR-24-3p, hsa-miR-25-3p, hsa-miR-26a-5p, hsa-miR-26b-5p, hsa-miR-27b-3p, hsa-miR-296-3p, hsa-miR-296-5p, hsa-miR-29a-3p, hsa-miR-29b-3p, hsa-miR-29c-3p, hsa-miR-30a-5p, hsa-miR-30b-5p, hsa-miR-30c-2-3p, hsa-miR-30c-5p, hsa-miR-30e-3p, hsa-miR-30e-5p, hsa-miR-31-3p, hsa-miR-31-5p, hsa-miR-320a-3p, hsa-miR-320b,
hsa-miR-320c, hsa-miR-324-3p, hsa-miR-324-5p, hsa-miR-331-3p, hsa-miR-335-5p, hsa-miR-342-3p, hsa-miR-342-5p, hsa-miR-346, hsa-miR-34a-5p, hsa-miR-34b-3p, hsa-miR-34b-5p, hsa-miR-34c-5p, hsa-miR-361-5p, hsa-miR-365a-3p, hsa-miR-375-3p, hsa-miR-378a-3p, hsa-miR-378a-5p, hsa-miR-421, hsa-miR-423-3p, hsa-miR-423-5p, hsa-miR-424-3p, hsa-miR-424-5p, hsa-miR-425-5p, hsa-miR-429, hsa-miR-433-3p,
hsa-miR-449a, hsa-miR-450a-5p, hsa-miR-451a, hsa-miR-454-5p, hsa-miR-455-3p, hsa-miR-484, hsa-miR-521, hsa-miR-615-3p, hsa-miR-630, hsa-miR-660-5p, hsa-miR-7-1-3p, hsa-miR-7-5p, hsa-miR-708-5p, hsa-miR-744-5p, hsa-miR-760, hsa-miR-769-3p, hsa-miR-769-5p, hsa-miR-877-3p, hsa-miR-877-5p, hsa-miR-92a-1-5p, hsa-miR-92a-3p, hsa-miR-92b-3p, hsa-miR-93-3p, hsa-miR-93-5p, hsa-miR-940,
hsa-miR-96-5p, hsa-miR-98-5p, hsa-miR-99a-5p

microRNA set: GO0000209 protein polyubiquitination
